Disease: Lafora disease 2
Species: Rattus norvegicus
Database: Rat Genome Database disease ontology annotations
Description: A Lafora disease that has material basis in homozygous or compound heterozygous mutation in the NHLRC1 gene, which encodes malin, on chromosome 6p22.
Identifier: DOID:0061211
Synonyms: EPM2B; MELF2; myoclonic epilepsy of Lafora 2; progressive myoclonic epilepsy 2B
Parent terms: is a Lafora disease
Evidence codes: ISO sequence orthology

Genes annotated directly (1):
- Nhlrc1 (NHL repeat containing E3 ubiquitin protein ligase 1): ISO from OMIM; ISO from ClinVar PMID:12958597
